Gene list: emboliform nucleus, right
Species: Homo sapiens
Database: Harmonizome dataset Allen Brain Atlas Adult Human Brain Tissue Gene Expression Profiles
Set type: tissue
Association: gene-tissue associations by differential expression of gene across tissues
Measurement: gene expression by microarray

High expression (1642):
SERPINB10, ALAS2, NUTM2D, C10orf62, OTOP3, SH2D3A, PLA2G4F, FKBP6, HBM, TEX13B, NTF4, CCL17, LILRB5, TACSTD2, RP1L1, HRCT1, FERMT3, COX4I2, LAMTOR4, TSSK3, NCKAP1L, OR13C8, GDF5, FOXN4, MYBPH,
SNX24, CELA2B, OR2T27, RLN3, TCN1, BLOC1S1, ZMIZ1, ELANE, TRIM63, MYBPC1, HAPLN2, SOX18, LILRA3, PFN1, EMC6, LOC440292, LGALS9, PLEKHN1, OR2Y1, NPSA, KYNU, KLF1, PRDM7, FNTB, OSGIN1,
CPS1-IT1, MRPL42, INSL3, A4GALT, CD53, NDUFS7, SPATA31C1, SCNN1B, SIGLEC8, PRSS53, PODN, SIGLEC7, NUDT5, RAB8A, MATN1, ASAH2, ABI3, RASAL3, AFAP1L1, GATA1, EIF4E2, CAV2, ZC3H3, CCDC71, TMEM174,
ERCC1, ITGAX, TMEM258, FRG2C, C1QB, PTGER4P2-CDK2AP2P2, FOXN3-AS1, LINC00938, TYROBP, POLD4, PSMB9, CPA3, SMTNL2, PEX12, PPP1R18, GPR37L1, NFKB2, ARFRP1, KIFC3, FCGR3B, CLEC9A, PRAM1, KRTCAP2, ORAI1, MRGBP,
CAV1, FBXO24, NUBP2, PCP2, TUBA3D, PPDPF, FMO5, SDR39U1, FPR1, ADAMTSL5, PCSK7, OR4P4, SFRP5, GNPDA1, ADAT3, CLIC3, CYTL1, FIS1, ALOX5AP, CRNN, PLN, CCDC167, GHRL, NDUFV3, RNASEH2C,
TREM2, SLC25A20, KRT86, AGER, RNF181, RBMY1A1, MYL9, FAM151A, SLC19A1, FAM201B, COX14, SIX5, ROPN1B, STK24, LAT2, LMOD2, GRAP, IL22RA2, IL38, PHF7, HSD3B7, APOL5, IL17C, CDHR5, MAGEA12,
VAMP8, TOMM6, PTGFRN, CLCA1, FXYD1, GTF2A2, SCAMP2, DSCAML1, DAZAP2, CD164L2, TLX2, SELPLG, CCDC69, LY86, LHPP, ALDH1B1, HEG1, LURAP1, C9orf152, RAMP3, TAF1L, ALG3, FBXO32, PRICKLE3, BOLA3,
EIF6, TAT, UQCR11, LST1, LOC100268168, ADAM15, ATL3, CUTA, GMNC, PAX9, TAF5L, DNM1P46, DCD, CIMAP1A, ADORA3, BST1, LCN9, NOS3, RPP25, INTS9, SLC11A2, ELF1, GLIS2, PICSAR, RREB1,
TNFRSF21, RAB20, HSBP1L1, KRT6C, S100A11, SLX1A, TMEM209, RBBP9, GDF2, DOK3, ARID5A, AAMDC, NAPSA, FUCA2, KCNQ1DN, HBA2, RTF2, RGS10, VRTN, TRMT61A, MAGEA5P, KRTAP19-4, BAX, ITGAM, CRMA,
PEAR1, NCAPH, BIRC7, MIEN1, CMKLR1, DBF4B, PTPRCAP, LIM2, MAFA, CSPG4, CDIPTOSP, CNGA1, NKX6-3, MUL1, TRIM16L, PRND, ENTPD5, CBX4, LRRC8D, ETFB, ZNF213, LRIT1, CYP7A1, TAGLN, ZBTB5,
GALP, TSPO, MRPL21, MNDA, ASCL1, TTTY6B, ANKRD53, LOC441228, SYNM, PRRG2, INO80E, OR8S1, SIRT2, TMEM184B, WDR81, C22orf46P, POTEKP, FXYD5, P2RY14, CAVIN1, MTRR, TASL, XRCC3, TMEM59, HLA-DQB2,
NOX4, TMEM273, GH1, MSLN, ATP6V0A4, EXOSC1, WIPF1, C1QA, SLC6A6, SYDE1, P2RY12, CTSV, SPINDOC, ARHGAP27, SLC22A6, CARD14, BIN3-IT1, POU2F3, PLXNB3, SLC22A23, TAP2, FFAR3, SPI1, TNFAIP8, CHCHD7,
TLR7, TRAF4, G0S2, GPC2, LTC4S, AFG3L2, ZNF488, COMMD1, FZD10, PAX1, SMAD6, DMAC1, A1BG, ANKRD2, DDT, TICAM2, PEX10, LAIR1, NDUFB10, KLK12, CD248, IRGC, TZMP1, HHEX, HLA-DRB5,
CTSS, RBPJL, FHL5, SLC22A25, LINC00315, NKG7, GLIS3-AS1, PCGF1, MYO15B, HIBADH, BMF, HPGDS, OR2T4, IGFLR1, TIMMDC1, OR1K1, NUDT8, PITX3, ROMO1, TBX10, TMEM167A, AIF1, PIGM, CH25H, PDE6G,
CBLC, FAM3D, CLEC17A, APOBEC3B, CD33, IARS2, ALDOB, CLPS, MICALL1, GJA4, DCXR, CNTNAP4, IL4I1, ADGRA2, MISP, TCIM, WDR83OS, LILRB4, TULP2, BMP10, ZNF385A, NDUFB11, HBA1, ANKRD22, EFNA4,
TRPM6, LINC01588, AGFG1, FLI1, ABHD5, BCL2L12, ZMAT5, RBBP8NL, TMEM256, SUSD3, TMEM139, ECHDC1, ADGRE5, G6PC3, TMEM141, CLCA4, RHOG, TMIGD2, SLC35A5, SHROOM4, EHMT1, PLA2G12A, MPIG6B, SF3B5, SAR1B,
IFI30, HACL2, ADRA2B, BUD23, MAP2K7, VWF, S100A1, CSAG3, LDB3, NDST1, ZNF101, CROT, NENF, POTEM, TRIM16, LIME1, CDK2, HMOX2, RHOB, F11, OLFML3, HBD, TMEM170A, PDP2, GMIP,
RNASE13, PARP10, CLDN19, NES, VN1R2, TRAPPC2L, OTC, HSPA1L, IRF5, FMO4, HBB, ERMP1, CD74, ORM2, PLEKHA8P1, LYL1, SCCPDH, RLN2, IL23A, CSF1R, EXOC3L1, IL1R1, GPER1, UBE2G1, ISOC2,
PHF12, PLGRKT, TNFRSF10C, FLT3LG, BACE2, POLR2F, ALG8, C3, APOD, MRPL36, RAB30, NIPA1, FGD2, CIMAP1B, LRRC63, HMGB4, KIF11, GBP2, ARHGEF37, TUT1, MTA2, ITIH2, CD2, GPR84, CCNF,
LOC100130746, METTL18, VCX3A, UBA52, MUSTN1, ENDOG, RNASET2, LINC02875, MPEG1, HCLS1, IL20RB, CLDN14, SH3TC1, ZNF687, CD68, LAMTOR5, KRTAP5-1, HOXB9, HYKK, KLK6, EIF5A, MPC1, HDHD2, MRPL48, NAPSB,
CDR1, STAMBP, ELF4, KIF26A, LGALS9C, UNC5C, HINT2, GDF6, PFN1P2, NUDT1, ITIH5, SPG21, UFSP1, CEBPA, LOC391334, ART5, GBP6, C16orf78, VPS18, ZNF672, CRYBG2, LTBP2, CENPQ, FOXA3, CTF1,
RAB1B, HCK, SLC45A3, GPR17, MYBL2, SIAH1, SRARP, ARMC5, MAGEC2, SLC22A12, ACP5, RGS19, TIPE2, HLA-DRB1, GNLY, MRPS12, SNX22, EVA1B, HAMP, POLR2J, INKA1, FEZ1, POLM, IL26, LTN1,
LOC100129434, CASZ1, AGPAT4, SWI5, ALDH3B1, COL26A1, IRAK2, ACYP2, LOC149351, GJB7, HSD17B4, GGTLC1, PLA1A, ARHGAP39, HAND2, ENPP6, IL17REL, PIGC, CACFD1, MRPL51, RASSF2, TM6SF2, ZNF317, BGN, EMILIN3,
GMFG, CCL14, LOC646513, CKM, FYB1, AKT1S1, GGT8P, LGI3, MLKL, ZNF835, DYNC1I2P1, MAGEB16, SPRR1A, PICALM, TERT, CD4, POLR2J2, SGK2, PROSER2, RTRAF, RPE, RECQL5, CX3CR1, HLA-DMA, PAPSS1,
LHX3, BUD31, LTB4R2, ARHGDIB, NCCRP1, TTLL5, FOXS1, LGALS7B, PLAAT1, TSPAN32, SLC18A1, CXCL12, GPR183, SYPL1, PRKCSH, OLR1, ZG16B, LOC400099, PGAP2, RGL3, APBB1IP, ZNRF2, MED20, PLAU, CRIP1,
C12orf75, SLC4A2, ALDH18A1, SH2D2A, C11orf65, ADO, LCN6, VWA5B1, PRDX4, TMEM53, GINS4, GPD1, SLC11A1, PTAFR, MIDN, SLC6A3, CBARP, LOC100129852, APOA1, TMPRSS3, SF3B4, SIGLEC10, ARL2, ACTG2, BBS9,
PLEKHH1, C1QC, PSMC2, GJD4, TUT7, CNDP1, AAR2, ZFP41, CASP16P, WDR55, VCF1, RDH14, TM4SF1, PRRG1, COPS2, CCN5, LANCL3, MMP19, SPATA9, SASH3, OR3A3, FLJ38668, ACSL1, NTAN1, CYSLTR1,
LRRC32, SPRING1, NDUFAB1, RELT, RPLP2, MIXL1, LOC100128816, MRPS16, AZGP1, UBD, DCAF4L2, GSN, SAMD8, AKNA, ARHGAP30, SFT2D1, SNX8, CLEC11A, CSF1, UQCRQ, LBX2, ABHD11, KLF4, HLA-F, PLOD3,
SNORC, OR6X1, CNIH4, SSX2B, RAB9A, HAGLR, FABP1, RPL23AP82, SNX20, FAM174C, ASMTL-AS1, LINC00479, IFNGR1, ZNF157, CAPG, IDO1, ALG11, GJB1, TM6SF1, C7, COX5B, SERTAD1, IGFBP6, NDUFB7, FBLIM1,
LAPTM5, PPCDC, KCND1, SLC2A9, SOX30, CSF2RB, KLF2, TIMM8B, PTGDR2, KRT83, CTU1, STMN4, SLC37A2, KBTBD13, SLC35G1, TRIM40, GZMM, UGT8, EMG1, TMEM14C, CAPN3, BHLHE41, FHIT, FMNL2, LAMP1,
CXCR4, AIM2, SPDYE2, SPNS3, RAC2, CCNE2, PPP1R27, CANT1, RHCE, MYO1D, COX8A, RNF113B, VMA22, PRSS42P, FMOD, NOBOX, ALOX15B, FRYL, APOC4, ARCN1, MARCKSL1, SCLY, BLNK, SRGN, ARHGEF5,
AMOTL2, F7, ZNF428, ERCC2, PPY, TPPP2, ACTB, MOGAT3, ADAMTS10, LRRC72, CMC4, HCN2, ZC3H10, LANCL1, TOMM22, PSEN1, ZMYND15, FCGR3A, PRB3, KISS1, PDGFB, CHMP2B, SLC1A5, ABCA4, C11orf21,
SLC25A2, CELA2A, ESR1, EFNA2, ZDHHC20, VAMP3, DUSP9, ZDHHC8, DYNLT2, SYNJ2, ATRAID, PLP1, HMOX1, OR8H3, CTSG, TMEM11, ABTB2, SPHK1, HMG20B, APBB2, CADM4, MYL11, COL1A2, NKAIN2, GSTT1,
IL10RA, HOXC12, NDUFS4, DAD1, FAM225A, SERINC5, SLC12A2, GPR157, CEL, DNAJC27, PLPP1, INHBB, EPB41L2, KCTD18, LOC729305, SP6, THUMPD3, NPC2, UFSP2, CCR5, TMEM147, PRR5L, KCNG4, ADAMTS7P3, PEX11G,
LOC440181, SMIM20, LOC100131482, MRAP, CASP4, CPSF2, MRPS25, HAVCR2, ACTRT2, GZMH, TTF2, EFCAB3, LIMD1, CYBB, NLRC3, EIF1, BRIX1, PDGFRA, H1-7, NDUFA11, GUCA2A, NLRP6, MS4A6E, CCDC66, HLA-DRB3,
TYMP, SLC25A13, RBX1, NDUFA3, NOP9, ORAI3, CXCL1, SHPK, OR1S1, GNAI2, CASP10, FAM177A1, ALG14, ENTPD1, SCP2D1-AS1, GARIN5A, GPX1, FLJ36848, ZNF592, SCFD2, ETV3, POM121L4P, MINDY3, PTPN6, CCDC50,
RAI14, RUNX1-IT1, TMEM14B, IDH3B, QNG1, IP6K3, SDHD, CTTNBP2NL, CHST2, KIRREL1, TRIOBP, SYNE3, UVSSA, PLAUR, MINPP1, UNC13D, MUC1, WFDC3, COL6A6, SLC44A1, HTRA3, RAD51B, NFE2, RAP1A, NLGN3,
TMEM18, GM2A, TAX1BP3, S1PR4, HNF1B, LINC02913, ATP5MF, IKBIP, PCSK6, PIGW, CASP9, CCSER2, NAXE, FGFR2, PECAM1, SH3BP4, PRDM10-DT, CDK18, ATP5MJ, OLIG2, LCP2, FGF6, RCSD1, DLL4, RNF207,
MGME1, POLR2G, TLR2, LINC01565, STARD7-AS1, APRT, TMEM50A, ELOVL1, OR2T5, LOC401480, CBX3, SLC16A1, BTG2, MESP2, PEDS1, SLC6A10P, PTPRH, KRTAP13-4, TMEM70, PRSS21, ATP11A, LLGL1, LOC400553, UMOD, SDHAF3,
H2AC19, NCAPD2, SMCR8, RNF13, LOC148709, ITGB3, ACBD4, NICOL1, C16orf54, CYP4F8, NDUFA12, BCL6B, COPZ2, UXT, SYK, UBE2J1, CARNS1, PLA2G4C, H2AC11, SLC61A1, OR11H12, NSUN4, TMEM168, FCGRT, TAF6L,
PAM16, NUP93, FCGR2A, GABARAP, ZNF684, AMBP, ZNF843, ACAD10, CCDC126, VMAC, RAD51, BCL2L11, C19orf38, GCGR, PIGY, DNAJC15, PADI2, FDX1, CNN2, JOSD2, POPDC1, LOC401176, DLX4, COA4, COL9A2,
KCNE5, RRP36, CHRNA2, POFUT4, TRAPPC3, MVB12B, GBP1, GATB, MICOS13, FRK, KLKB1, DPM3, TREX2, FUT7, PDZD8, DAB2, CENPB, EIF1P3, FCER1G, CSAG1, CASP5, NKX6-1, ZNF70, ADGRL4, RHBDF1,
PIEZO2, RCC1L, BATF, CSH1, FUNDC1, CUTC, ZBTB9, IL36R, MAFK, AGPAT4-IT1, GRHPR, VMO1, SIGLEC5, LIPE, CALU, SNX18, PIR, PAK2, C1orf210, TFEB, COL3A1, FXYD3, ASB5, C2CD4D, ENG,
PPIF, CHRNG, GATC, DHCR24, DFFA, F2R, NDUFA7, CLDND2, PLEKHG7, SRD5A3, PSMB3, GDF7, ANKRD52, SP140L, TREML1, FGL2, STX2, RAB38, SLC35E3, SPATA31E1, BCAS1, TMEM125, SPDYC, AGRP, HNRNPF,
APOL3, KIF5B, MYLK, MYLK2, DYNLT1, ESRRG, SCN4A, TLR6, CST5, CARD6, SLC67A1-AS, PPP1R14A, ABCC6, LOC286359, ROGDI, ABL1, MYF6, PCED1A, ACAN, LPAR6, RTKN, DCTN4, VKORC1, ZSWIM4, ERI2,
TLX1, SAMSN1, MAGEA2, GJC2, TMPRSS12, CHADL, SLC6A18, EMILIN2, LINC01191, IRF8, ATP2C2, ANKRD44, HAPLN1, LITAF, CDKN1C, PSME4, DSCR4, MRPL2, TMPRSS15, CLEC3B, DOCK5, VPREB3, ASAP3, RNASE4, HLA-DRA,
ADAP2, TCEA3, CLDN11, CRIPT, RAB14, CCL21, CCND1, DMWD, SSH2, USP46-DT, ABHD16B, TRGV5, GPM6B, SOWAHD, BCAM, CEBPG, GAS6, ZNF341, CHRM5, CYTH4, TLCD5, HSD17B14, ZNF574, P2RY13, DEXI,
TCIRG1, LOC100289143, LGALS7, H2AC15, POLR2A, THEMIS2, AJUBA, ADAM28, AGTRAP, FABP4, TBX2, SLC12A9, NFKBIB, FN1, GCA, SKP2, FOLH1B, NDUFAF3, ZNF366, CYP26C1, TRPT1, DISP1, SBK1, KRTAP19-7, MYH11,
MOG, CRYAB, CEACAM4, DMRTC2, CLDN18, ABCC1, COX7B, FTCDNL1, PELI1, KRT39, ITGAL, KCNH6, ST3GAL4, SP110, ZNF195, OCLM, SPATA22, CSTF2T, IDH3A, PRM3, KAZALD1, MUC3B, PLCG2, SPN, ETS1,
MILR1, IGSF6, CTNNA1, CPS1, ACP4, GAL3ST2, APLP1, AGAP2-AS1, F9, CABLES2, GRPEL1, SYNGR2, TSC22D2, IL6ST, F13A1, TMEM255B, FABP6, C21orf58, CLCN4, SLC16A3, E2F2, SLAIN1, SNHG32, C1GALT1C1, PAGE1,
GTF3A, ATP5PF, IRX1, TMEM223, MAST4, CDCA8, GATA2, CHRAC1, SLC5A11, AMN, PSD4, RWDD1, SSX5, FOS, BDNF-AS, SPINK7, MXD3, MYADML2, C20orf144, CEBPE, ZNF775, DNAJB13, FAHD2A, NACC2, LOC100130331,
OR6W1P, PTP4A3, PLBD1, GTF2IP1, NOTUM, FBLN2, WT1-AS, ANLN, KRTAP3-2, COPS5, PYM1, SACM1L, FIBCD1, PRR25, DERA, GGT2P, CNFN, QSOX1, OXLD1, CTSE, OR11H4, OARD1, MIOX, KAAG1, AP1M2,
FAM222A, CERS2, DCAF8L1, IQGAP1, LTA, TSACC, GLTP, CDH26, RAB11B, POLR2I, NXF3, PTPRE, SIAH2, MYEOV, PACC1, PLD1, KCTD20, CEP170P1, SNAI1, MARCO, STRN, KRT17P5, MAN2B1, HAAO, SLCO6A1,
PLA2G7, SHE, PTPRC, GFM1, GJA9, TMEM140, YIF1B, SS18, NR0B2, SCRG1, DHH, ACTA2, CD70, DOCK8, SLC7A7, CARF, MYO1F, DPY19L1, PACSIN3, NAIF1, PTPN7, NKX3-1, SPNS2, PSMB8, CSNK2B,
H2BC17, OLIG3, MRPL15, ARHGAP19, FAAP24, FRMD3, ETNK1, FLT1, TBX21, HMSD, TBC1D27P, DENND1C, TMEM144, MBOAT1, SPIB, EEF1E1, CXADRP3, FOXF1, ZNF485, LIN28A, DGKQ, NFE2L3, SCIMP, UBA7, SIKE1,
JAG1, ZNF284, ZFP36, UEVLD, TAPBPL, F2RL3, UBE2F, HYAL2, RASGRP3, MED12, CTTN, MAMSTR, FITM1, UNC93B5, LOC728819, ADAMTS1, STAU1, ACSM1, NPY6RP, MIER2, RNASE1, SMAD7, OR4D6, HEPACAM, SLC6A10PB,
TAF10, INO80B, DCAF13, TIMCCP1, PLIN3, SPTLC2, BACE1, DNAH9, GPHB5, LINC00482, CARHSP1, KLHL7, CDKN1A, IL36A, ANKRD40, FOXF2, PLIN4, ATPAF1, NXPE3, HHATL, RPP25L, SERF2, PTGIR, LMCD1, HHAT,
ADCY4, ARSI, FUT6, ICAM2, MTMR2, CPED1, ACOT11, ARHGAP21, NT5DC1, NUTM2E, FOXD4L3, TMEM72, HLA-DPB1, KCNK17, BANF1, PHLDA3, CBFB, NME8, ADGRF5P2, CA2, HCST, SLC39A5, C21orf91, TMEM185B, PREX2,
TRAF3IP3, IGFALS, IL12RB1, FAM167A-AS1, LGALS3BP, ENPP2, VWA1, RBPMS, PSMG2, SGPP1, RHOA, NYAP1, RBMX2, ZNF844, MRPL19, DENND5A, PARP1, A2M, NUDT13, LOC100132831, HBBP1, KRT10-AS1, SEC14L2, LOC100289361, SLF2,
ARID3A, OBP2B, TTYH2, PRKAR1A, S1PR2, IGKV1D-8, MINDY1, FCGR2B, TFEC, TMEM239, BAMBI, TFG, PDGFD, PERM1, CTNS, MAD2L1BP, PNKP, TMPPE, HS1BP3, PKP4, STK39, TPM2, FLJ32790, DPY19L2P3, TBC1D12,
FAM107B, COL6A2, PEX7, ZNF593, NDUFV2, LOC441528, RANBP17, TFDP3, CYGB, MAP7D2, TMED10, RUBCNL, DUSP15, CYBA, RELL1, TMEM151A, SIPA1, CFH, ADAMTS14, FBXO15, AKTIP, FNTA, MRM1, LMO2, LRRC70,
FAM110D, GGTLC2, LAMA2, DHRS9, LILRB3, NCKAP5, CD69, PNN, IPO8, CALHM3, GAB1, NDNF, DMBX1, PIGT, HSPA6, TBX6, LGALS13, KRT222, ESRRB, BOLA2, CCDC134, FLNC, RNU12-2P, ORMDL2, NMRAL1,
CTAGE4, ZBTB8OSP1, SLC2A5, SLC5A10, MUC4, MX2, AQP8, DEFB135, CCDC85B, APOC2, OR7E24, MITF, IL3RA, CHCHD5, CNOT11, PDPN, MFSD6, DMRT2, CIAO1, LEMD2, C2CD4A, SLC35D2, PI16, ZPR1, CREG1,
FBXL14, LRRC4B, TRPV3, CYB561A3, STAG3, TGM2, DUSP23, TNS1, RAC3, CLIP4, KRTAP6-3, TSGA13, IGF2BP1, FGF4, LOC401131, LCE3A, ADGRD2, FAM225B, SNAP23, DYNC1I2, SLC25A3, CXCL8, NCF1C, FOLH1, LOC392196,
OXER1, CCNG1, ABHD4, CGAS, SMOC1, SLC22A15, CLDN6, PROX2, TCP11L2, NDRG1, PLAAT3, PLD4, PSPH, SLIRP, GORASP1, UCN2, MRPL57, VIL1, FUT5, RHBDF2, CKLF, PET100, LINC02076, KCNJ14, AVPI1,
RNH1, PODXL, UCK2, ENPP4, NKX6-2, POLR1A, ZFP62, MMS22L, TP53, PLCXD2, FZD9, TMEM167B, ENPP7, PTRHD1, TP53AIP1, COLGALT2, HIVEP3
